LINC01838
Homo sapiens, Enrichr library lncHUB lncRNA Co-Expression

Set type: genes whose expression correlates most with the named gene across public RNA-seq samples
Resource: https://amp.pharm.mssm.edu/lnchub/

Genes (100):
- PPHLN1 (periphilin 1)
- NKX2-6 (NK2 homeobox 6)
- CACNA1G (calcium voltage-gated channel subunit alpha1 G)
- TBK1 (TANK binding kinase 1)
- SH3RF3 (SH3 domain containing ring finger 3)
- ARFGAP1 (ARF GTPase activating protein 1)
- PLEKHG4B (pleckstrin homology and RhoGEF domain containing G4B)
- COL8A2 (collagen type VIII alpha 2 chain)
- NUDT4B (nudix hydrolase 4B)
- DYRK2 (dual specificity tyrosine phosphorylation regulated kinase 2)
- SCARF2 (scavenger receptor class F member 2)
- PPEF1 (protein phosphatase with EF-hand domain 1)
- UBE2N (ubiquitin conjugating enzyme E2 N)
- CLEC2A (C-type lectin domain family 2 member A)
- SLC26A10P (solute carrier family 26 member 10, pseudogene)
- NUDT4 (nudix hydrolase 4)
- KMT2B (lysine methyltransferase 2B)
- ABCC9 (ATP binding cassette subfamily C member 9)
- GPR153 (G protein-coupled receptor 153)
- BRD9 (bromodomain containing 9)
- NREP (neuronal regeneration related protein)
- SAMD4A (sterile alpha motif domain containing 4A)
- C1QTNF7 (C1q and TNF related 7)
- GON4L (gon-4 like)
- NTF3 (neurotrophin 3)
- ZNF30 (zinc finger protein 30)
- EMILIN3 (elastin microfibril interfacer 3)
- GRAMD1A (GRAM domain containing 1A)
- COL16A1 (collagen type XVI alpha 1 chain)
- TMTC2 (transmembrane O-mannosyltransferase targeting cadherins 2)
- MFAP2 (microfibril associated protein 2)
- PRRG3 (proline rich and Gla domain 3)
- ELN (elastin)
- MBD6 (methyl-CpG binding domain protein 6)
- TWIST2 (twist family bHLH transcription factor 2)
- OR7C1 (olfactory receptor family 7 subfamily C member 1)
- ZNF496 (zinc finger protein 496)
- SUGCT (succinyl-CoA:glutarate-CoA transferase)
- FAM228A (family with sequence similarity 228 member A)
- MEX3B (mex-3 RNA binding family member B)
- PCOLCE (procollagen C-endopeptidase enhancer)
- USF2 (upstream transcription factor 2, c-fos interacting)
- TMEM147 (transmembrane protein 147)
- PTCHD3 (patched domain containing 3 (gene/pseudogene))
- ARHGEF25 (Rho guanine nucleotide exchange factor 25)
- ARHGAP33 (Rho GTPase activating protein 33)
- HAUS5 (HAUS augmin like complex subunit 5)
- FKBP7 (FKBP prolyl isomerase 7)
- COL26A1 (collagen type XXVI alpha 1 chain)
- NUDT10 (nudix hydrolase 10)
- UBTD2 (ubiquitin domain containing 2)
- RBM42 (RNA binding motif protein 42)
- B4GALNT1 (beta-1,4-N-acetyl-galactosaminyltransferase 1)
- DCTN2 (dynactin subunit 2)
- ZCCHC14 (zinc finger CCHC-type containing 14)
- ZNF469 (zinc finger protein 469)
- AMH (anti-Mullerian hormone)
- NKD2 (NKD inhibitor of Wnt signaling pathway 2)
- COL5A1 (collagen type V alpha 1 chain)
- NFATC4 (nuclear factor of activated T cells 4)
- YAF2 (YY1 associated factor 2)
- ATP23 (ATP23 metallopeptidase and ATP synthase assembly factor homolog)
- DTX3 (deltex E3 ubiquitin ligase 3)
- YY1AP1 (YY1 associated protein 1)
- METTL1 (methyltransferase 1, tRNA methylguanosine)
- ISM1 (isthmin 1)
- DDIT3 (DNA damage inducible transcript 3)
- HOXC13 (homeobox C13)
- CCN4 (cellular communication network factor 4)
- U2AF1L4 (U2 small nuclear RNA auxiliary factor 1 like 4)
- RUNX2 (RUNX family transcription factor 2)
- C1orf198 (chromosome 1 open reading frame 198)
- ZNF507 (zinc finger protein 507)
- PRRX2 (paired related homeobox 2)
- AMPH (amphiphysin)
- TCF3 (transcription factor 3)
- RGPD3 (RANBP2 like and GRIP domain containing 3)
- CYP26B1 (cytochrome P450 family 26 subfamily B member 1)
- CTDSP2 (CTD small phosphatase 2)
- COX6B1 (cytochrome c oxidase subunit 6B1)
- PROSER3 (proline and serine rich 3)
- DPT (dermatopontin)
- TWIST1 (twist family bHLH transcription factor 1)
- RAD51AP2 (RAD51 associated protein 2)
- EEF1AKMT3 (EEF1A lysine methyltransferase 3)
- C1QTNF2 (C1q and TNF related 2)
- AHRR (aryl hydrocarbon receptor repressor)
- SAXO6 (stabilizer of axonemal microtubules 6)
- APCDD1 (APC down-regulated 1)
- SSTR4 (somatostatin receptor 4)
- LRFN3 (leucine rich repeat and fibronectin type III domain containing 3)
- LAMP5 (lysosome associated membrane protein 5)
- BCL7A (BAF chromatin remodeling complex subunit BCL7A)
- IRX1 (iroquois homeobox 1)
- ZNF521 (zinc finger protein 521)
- DIABLO (diablo IAP-binding mitochondrial protein)
- HOXC12 (homeobox C12)
- NAV3 (neuron navigator 3)
- LIN37 (lin-37 DREAM MuvB core complex component)
- SH3PXD2B (SH3 and PX domains 2B)
